# optic atrophy 9

Organism: Caenorhabditis elegans
Source: Alliance of Genome Resources disease annotations
Evidence codes: IEA electronic annotation

An optic atrophy characterized by early childhood onset of decreased visual acuity and pallor of the optic discs, severely reduced visual acuity, paracentral scotoma, red-green dyschromatopsia, and temporal optic atrophy at the fundus that has material basis in homozygous or compound heterozygous mutation in the ACO2 gene on chromosome 22q13.2.

Associated genes (1):
- aco-2 (putative aconitate hydratase, mitochondrial): implicated via orthology, IEA based on ACO1 (Sce), ACO2 (Hsa)

Identifier: DOID:0111442
Synonyms: OPA9
Parent terms: is a autosomal recessive disease; is a Hereditary Optic Atrophies
